Organism: Homo sapiens
Source: Enrichr library Orphanet Augmented 2021
Set type: genes associated with a disease
Resource: http://www.orphadata.org/

Genes (101):
DNAH1 EZH1 KLHL22 SAP25 COLQ ACBD4 CAPN3 LZTR1 ADHFE1 PI16 MAPK8IP3 ARHGEF1 FHIP2B THBS3 SCNN1D VAMP1 TEPSIN PPM1M EML3 SUN2 LMBR1L RXRB AP000347 ENGASE PNPLA7
PGGHG WASH2P OCM S1PR1 CSAD CHKB NXF1 SEC31B LCAT EVL MAU2 AC004985 MAN2C1 CYP2D6 MICAL1 CD248 CUL9 TUBGCP6 HDAC5 MAP3K3 TECPR1 ITIH4 PLA2G6 SLC25A42 TMEM198B
ZNF76 TMEM175 CIRBP SH2B1 POU6F1 FHIP1B KRT73 TMEM204 PBXIP1 RASA4B HEXD SNED1 PNMA3 NISCH ATG16L2 TTLL3 USP20 FAM229A ADAMTS10 ZSWIM8 DCHS1 KRT72 PLA2G4B APBB3 ZNF276
CPT1B LENG8 LMF1 YJU2B IDUA SMARCD3 ZNF862 TAFAZZIN MEGF6 GALT MYO15B AGER IL11RA MIB2 PGAP3 TYK2 RASA4 HDAC7 PCED1A PHF1 FAM193B SIDT2 ABTB1 NLRP1 IFFO1
CALCOCO1

Gene set: Craniosynostosis-dental anomalies ORPHA:284149
